# gabexate

Organism: Homo sapiens
Source: DSigDB
Evidence: PubChem bioassay activity

Targets (1):
- CYP1A2 (cytochrome P450 family 1 subfamily A member 2)
